Organism: Xenopus tropicalis
Source: Gene Ontology annotations
Aspect: biological process
Evidence codes: ISS sequence or structural similarity

Genes annotated directly (1):
- cdk9 (cyclin-dependent kinase 9): acts upstream of or within, ISS

GO term: positive regulation of protein localization to chromatin
Any process that activates or increases the frequency, rate or extent of protein localization to chromatin.
Identifier: GO:0120187
Synonyms: positive regulation of protein localisation to chromatin
Parent terms: is a positive regulation of protein localization; is a regulation of protein localization to chromatin
Regulates: positively regulates protein localization to chromatin
